GO term: ribosomal large subunit assembly
Species: Sus scrofa
Database: Gene Ontology annotations
Description: The aggregation, arrangement and bonding together of constituent RNAs and proteins to form the large ribosomal subunit.
Identifier: GO:0000027
Parent terms: is a protein-RNA complex assembly; part of ribosome assembly; part of ribosomal large subunit biogenesis
Child terms with annotated genes: assembly of large subunit precursor of preribosome (1); mitochondrial large ribosomal subunit assembly (16)
Aspect: biological process
Evidence codes: IBA biological aspect of ancestor; IEA electronic annotation

Genes annotated directly (5):
- BRIX1 (biogenesis of ribosomes BRX1): involved in, IBA
- RPL5 (ribosomal protein L5): involved in, IBA
- NOP53 (NOP53 ribosome biogenesis factor): involved in, IBA; IEA
- MRM2 (mitochondrial rRNA methyltransferase 2): involved in, IBA
- MDN1 (midasin AAA ATPase 1): involved in, IEA; IBA

Genes annotated directly: involved in, IEA (5):
BOP1, MRTO4, NOP2, RPF2, RRS1

Further genes annotated to more specific terms (16):
A0A5G2QJQ4, DDX28, DHX30, EIF6, FASTKD2, GTPBP10, MALSU1, MRM3, MTG1, MTG2, NDUFAB1, NSUN2, NSUN4, PASK, RCC1L, TUFM
